GO term: fibronectin fibril organization
Species: Mus musculus
Database: Gene Ontology annotations
Description: A process that is carried out at the cellular level which results in the assembly, arrangement of constituent parts, or disassembly of a fibronectin fibril.
Identifier: GO:1905590
Parent terms: is a supramolecular fiber organization
Aspect: biological process
Evidence codes: IEA electronic annotation; IMP mutant phenotype; ISO sequence orthology; ISS sequence or structural similarity

Genes annotated directly (2):
- Loxl3 (lysyl oxidase-like 3): involved in, IMP PMID:26954549
- Tnfaip6 (tumor necrosis factor alpha induced protein 6): involved in, ISS; IEA; ISO
